GO term: hydrogen peroxide catabolic process
Species: Danio rerio
Database: Gene Ontology annotations
Description: The chemical reactions and pathways resulting in the breakdown of hydrogen peroxide (H2O2).
Identifier: GO:0042744
Synonyms: H2O2 catabolic process; hydrogen peroxide breakdown; hydrogen peroxide catabolism; hydrogen peroxide degradation
Parent terms: is a catabolic process; is a hydrogen peroxide metabolic process
Aspect: biological process
Evidence codes: IBA biological aspect of ancestor; IEA electronic annotation

Genes annotated directly (4):
- cat (catalase): involved in, IEA; IBA
- gpx1a (glutathione peroxidase 1a): involved in, IBA
- gpx1b (glutathione peroxidase 1b): involved in, IBA
- prdx1 (peroxiredoxin 1): involved in, IBA
